Organism: Mus musculus
Source: Enrichr library MGI Mammalian Phenotype 2017
Set type: genes associated with a phenotype

Genes (90):
- Scmh1 (Scm polycomb group homolog 1)
- Morc1 (microrchidia 1)
- H2ax (H2A.X variant histone)
- Sirt1 (sirtuin 1)
- Ccnb1ip1 (cyclin B1 interacting protein 1)
- Slc19a2 (solute carrier family 19 (thiamine transporter), member 2)
- Gal3st1 (galactose-3-O-sulfotransferase 1)
- Terb1 (telomere repeat binding bouquet formation protein 1)
- Gtsf1 (gametocyte specific factor 1)
- Tdrkh (tudor and KH domain containing protein)
- Prokr2 (prokineticin receptor 2)
- Sycp2 (synaptonemal complex protein 2)
- Syce2 (synaptonemal complex central element protein 2)
- Piwil1 (piwi-like RNA-mediated gene silencing 1)
- Msh5 (mutS homolog 5)
- Bsg (basigin)
- Mcm8 (minichromosome maintenance 8 homologous recombination repair factor)
- Entpd5 (ectonucleoside triphosphate diphosphohydrolase 5)
- Vrk1 (vaccinia related kinase 1)
- Ing2 (inhibitor of growth family, member 2)
- Mlh1 (mutL homolog 1)
- Piwil2 (piwi-like RNA-mediated gene silencing 2)
- C11ORF80
- Map2 (microtubule-associated protein 2)
- SIAH1
- Piwil4 (piwi-like RNA-mediated gene silencing 4)
- Ubr2 (ubiquitin protein ligase E3 component n-recognin 2)
- Gnpat (glyceronephosphate O-acyltransferase)
- Fkbp6 (FK506 binding protein 6)
- Ar (androgen receptor)
- Mcph1 (microcephaly, primary autosomal recessive 1)
- Tsc22d3 (TSC22 domain family, member 3)
- Dmc1 (DNA meiotic recombinase 1)
- M1ap (meiosis 1 associated protein)
- Crem (cAMP responsive element modulator)
- Ubb (ubiquitin B)
- Ndc1 (NDC1 transmembrane nucleoporin)
- Mcm9 (minichromosome maintenance 9 homologous recombination repair factor)
- Mybl1 (Myb proto-oncogene like 1)
- Mei4 (meiotic double-stranded break formation protein 4)
- Sycp3 (synaptonemal complex protein 3)
- Dmrtb1 (DMRT-like family B with proline-rich C-terminal, 1)
- Ccna1 (cyclin A1)
- Kiss1r (KISS1 receptor)
- Topaz1 (testis and ovary specific PAZ domain containing 1)
- Map7 (microtubule-associated protein 7)
- Gnrhr (gonadotropin releasing hormone receptor)
- Tdrd12 (tudor domain containing 12)
- Kl (klotho)
- Tex15 (testis expressed gene 15 meiosis and synapsis associated)
- Spo11 (SPO11 initiator of meiotic double stranded breaks)
- Cpeb1 (cytoplasmic polyadenylation element binding protein 1)
- Eif4g3 (eukaryotic translation initiation factor 4 gamma, 3)
- Nxf2 (nuclear RNA export factor 2)
- Akap9 (A kinase anchor protein 9)
- SGO2
- Lmna (lamin A)
- Brdt (bromodomain, testis-specific)
- Trip13 (thyroid hormone receptor interactor 13)
- Ranbp9 (RAN binding protein 9)
- Rad21l (RAD21-like (S. pombe))
- Slc25a31 (solute carrier family 25 (mitochondrial carrier; adenine nucleotide translocator), member 31)
- Prdm9 (PR domain containing 9)
- Sun1 (Sad1 and UNC84 domain containing 1)
- Dmrtc2 (doublesex and mab-3 related transcription factor like family C2)
- Nr2c2 (nuclear receptor subfamily 2, group C, member 2)
- Cga (glycoprotein hormones, alpha subunit)
- Hspa4 (heat shock protein family A (Hsp70) member 4)
- Gnrh1 (gonadotropin releasing hormone 1)
- Tdrd9 (tudor domain containing 9)
- Kif18a (kinesin family member 18A)
- Tex19.1 (testis expressed gene 19.1)
- Hormad1 (HORMA domain containing 1)
- Mov10l1 (Mov10 like RISC complex RNA helicase 1)
- Cks2 (CDC28 protein kinase regulatory subunit 2)
- Hsp90aa1 (heat shock protein 90, alpha (cytosolic), class A member 1)
- Mei1 (meiotic double-stranded break formation protein 1)
- Mgat2 (mannoside acetylglucosaminyltransferase 2)
- Sycp1 (synaptonemal complex protein 1)
- Rad51c (RAD51 paralog C)
- Tdrd5 (tudor domain containing 5)
- Stx2 (syntaxin 2)
- Stra8 (stimulated by retinoic acid gene 8)
- Syce1 (synaptonemal complex central element protein 1)
- Tex14 (testis expressed gene 14 intercellular bridge forming factor)
- Dnmt3l (DNA methyltransferase 3-like)
- Bax (BCL2-associated X protein)
- Ddx4 (DEAD box helicase 4)
- Psmc3ip (proteasome (prosome, macropain) 26S subunit, ATPase 3, interacting protein)
- Rec8 (REC8 meiotic recombination protein)

Gene set: MP:0008261 arrest of male meiosis
